Organism: Homo sapiens
Source: miEAA, miRPathDB GO Biological process mature

microRNAs (7):
hsa-miR-133b, hsa-miR-146a-5p, hsa-miR-21-5p, hsa-miR-29a-3p, hsa-miR-29b-3p, hsa-miR-34a-5p, hsa-miR-3690

microRNA set: negative regulation of extrinsic apoptotic signaling pathway via death domain receptors
